Gene set: Leukocyte Adhesion to Endothelial Cell
Species: Homo sapiens
Database: Enrichr library Elsevier Pathway Collection
Set type: genes taking part in a curated pathway
Resource: http://www.transgene.ru/disease-pathways/

Genes (31):
ICAM3, ITGA9, F11R, CD58, NECTIN2, JAM3, VCAM1, MADCAM1, m_Glycam1, ITGB7, PVR, ITGA4, SELE, CD2, JAM2, ITGAL, CDH5, ITGAM, ICAM1, ITGB1, CD99, ICAM2, SELPLG, CD226, SELL,
ITGB2, ACKR5, PECAM1, CD34, GLG1, SELP
